MHC I
Homo sapiens, Enrichr library Pfam Domains 2019

Set type: genes whose proteins contain a domain or belong to a family
Resource: https://pfam.xfam.org/

Genes (19):
- MR1 (major histocompatibility complex, class I-related)
- HLA-F (major histocompatibility complex, class I, F)
- ULBP2 (UL16 binding protein 2)
- HLA-C (major histocompatibility complex, class I, C)
- ULBP1 (UL16 binding protein 1)
- ULBP3 (UL16 binding protein 3)
- MICA (MHC class I polypeptide-related sequence A)
- MICB (MHC class I polypeptide-related sequence B)
- HLA-G (major histocompatibility complex, class I, G)
- RAET1G (retinoic acid early transcript 1G)
- FCGRT (Fc gamma receptor and transporter)
- AZGP1 (alpha-2-glycoprotein 1, zinc-binding)
- RAET1L (retinoic acid early transcript 1L)
- RAET1E (retinoic acid early transcript 1E)
- HLA-A (major histocompatibility complex, class I, A)
- HLA-E (major histocompatibility complex, class I, E)
- HLA-H (major histocompatibility complex, class I, H (pseudogene))
- HLA-B (major histocompatibility complex, class I, B)
- HFE (homeostatic iron regulator)
